MAFB (MAF bZIP transcription factor B)
Homo sapiens, ChEA3 tissue library, breast

Content: genes co-expressed with the factor in samples of this tissue

Co-expressed genes (300):
CTSK, OLFML2B, MMP2, THBS2, C3AR1, C1S, SERPING1, CRISPLD2, C1R, C1QC, CSF1R, DCN, VSIG4, PDGFRB, SH3PXD2B, SPARCL1, SERPINF1, SLCO2B1, TMEM119, KCTD12, RNASE6, CCR1, CD93, SFRP2, CD163,
CTSO, ADAMTS2, MS4A4A, C1QB, PRRX1, GAS7, SPON1, COL3A1, ADA2, COL14A1, MXRA5, AEBP1, LUM, NID1, GAS1, CYBB, COL6A1, PECAM1, MPEG1, IL1R1, PODN, PCOLCE, COL6A2, TSHZ3, SPI1,
COL1A1, RASSF2, LAPTM5, KLF9, ISLR, PDGFRL, MFAP4, PLXNC1, PDGFRA, SELENOP, ANTXR1, HLA-DRA, CILP, COL1A2, ITGB2, LRRC15, RGL1, TYROBP, FCGR3A, TSC22D3, CD302, HLA-DRB1, ANGPTL2, GPNMB, THEMIS2,
SFRP4, FPR3, GIMAP6, FIBIN, PLEKHO2, CPZ, TCF4, LPAR6, LGALS9, EMILIN1, CD14, COL6A3, ZFP36, DUSP1, SUSD6, CCDC80, OGN, COL5A2, RNASE1, HIC1, CTSS, MS4A6A, SLAMF8, GIMAP8, IRAK3,
ZFP36L1, TIMP2, GEM, C1QTNF5, HLA-DPA1, TMEM176B, TMEM204, C5AR1, LAMA2, PDK4, COL16A1, SLC15A3, CYBRD1, CPXM2, DPYSL3, MMP19, NBL1, ALOX5, ZEB2, CMTM3, GLT8D2, COL8A2, CMKLR1, PLTP, LYZ,
GPR34, FCGRT, COL15A1, JCAD, ADGRL4, GLIPR2, C1RL, ACVRL1, MXRA8, P2RY13, PLVAP, KLF2, CD34, CXCL12, SNRK, ADGRA2, RP11-1166P10.8, TCN2, EMILIN2, IGSF10, ARHGAP1, TBC1D2B, TXNIP, GIMAP1-GIMAP5, NHSL2,
STAB1, FOLR2, OMD, FBLN1, LHFPL6, HLA-DQB1, POSTN, CTHRC1, IFI30, WNT2, LCP2, CNRIP1, ISM1, IGF1, DPT, FILIP1L, HTRA1, RGCC, CLEC10A, MSR1, MRC1, VCAN, NFAM1, FGR, PLXDC1,
AKAP13, IFITM2, PCDH18, ECM2, LRRC17, STAT2, ATF7, SLIT3, LILRB2, SSPN, BGN, SLA, NFIL3, TREM1, GNG2, C1orf162, GASK1B, LAMB1, FCGR2B, ROR2, OLFML1, NLRP3, SAMHD1, AIF1, ADAM12,
ADAM33, SSC5D, PLPP3, LDB2, NDN, NCKAP1L, RIN2, IL10RA, APOE, SPARC, MERTK, ITGAX, EIF4E3, ZFP36L2, CD74, ARHGEF6, MMP14, ANGPTL1, PLSCR4, PDZRN3, SMOC2, FOXO1, LSP1, COL5A3, A2M,
COL5A1, LRRC25, JAZF1, SLED1, LYVE1, PTGIS, JAM2, CEACAM4, ZCCHC24, FLT1, CPVL, LMO2, CD53, CD68, MTND5P32, TIMP3, MGAT1, PLPP1, S1PR1, ARID5B, PILRA, IGFBP7, WBP1L, CLEC14A, FPR1,
HTRA3, LILRB3, C11orf96, STK17B, CEBPD, ENG, CCL14, DCHS1, TPP1, SPRY1, AOAH, FOXN3, PLIN2, STAT3, IRF8, CDH11, LMCD1, NNMT, KLF4, PELI1, CYGB, LBH, EFEMP2, MYADM, THY1,
IFNGR2, MEF2D, BCL2A1, MTCO3P23, LHFPL2, JCHAIN, MTND3P12, FAP, TNFSF12-TNFSF13, RNASE4, BTG2, KDR, CXCR4, LGMN, AQP9, MYO1F, TGFB3, CPXM1, APOL3, PRDM1, IFNGR1, IL1RN, PNRC1, ENPEP, RHOJ
